# SMDDL(WBbt:0004972)

Organism: Caenorhabditis elegans
Source: WormEnrichr library Anatomic Associations WormBase 2018
Set type: genes associated with an anatomical structure

Genes (38):
acc-1 ace-3 ace-4 acr-15 acr-16 add-1 ast-1 casy-1 ceh-24 cho-1 ctbp-1 efn-2 egl-4 flp-22 gbb-1 glr-1 glr-5 goa-1 grk-2 hlh-16 lad-2 lgc-55 lgc-58 magi-1 msi-1
ntr-2 pxf-1 rig-1 rig-6 trp-1 unc-103 unc-17 unc-42 unc-47 unc-7 unc-9 vab-8 wrk-1
